5-azacytidine BOSS
Homo sapiens, Enrichr library DSigDB

Set type: genes related to a drug: targets, kinase assay hits, perturbation signatures and literature links
Resource: http://tanlab.ucdenver.edu/DSigDB/DSigDBv1.0/

Genes (68):
- ALDH1A1 (aldehyde dehydrogenase 1 family member A1)
- APOBEC3B (apolipoprotein B mRNA editing enzyme catalytic subunit 3B)
- AR (androgen receptor)
- ATAD5 (ATPase family AAA domain containing 5)
- AURKB (aurora kinase B)
- AVSD1 (atrioventricular septal defect 1)
- BCL2 (BCL2 apoptosis regulator)
- CASP3 (caspase 3)
- CD34 (CD34 molecule)
- CD4 (CD4 molecule)
- CD44 (CD44 molecule (IN blood group))
- CDH2 (cadherin 2)
- CDKN2A (cyclin dependent kinase inhibitor 2A)
- CSH1 (chorionic somatomammotropin hormone 1)
- CYP19A1 (cytochrome P450 family 19 subfamily A member 1)
- CYP2C8 (cytochrome P450 family 2 subfamily C member 8)
- DDR2 (discoidin domain receptor tyrosine kinase 2)
- DES (desmin)
- DNMT1 (DNA methyltransferase 1)
- DNMT3A (DNA methyltransferase 3 alpha)
- EGFR (epidermal growth factor receptor)
- EPHB2 (EPH receptor B2)
- FGF13 (fibroblast growth factor 13)
- FOXP3 (forkhead box P3)
- GJA1 (gap junction protein alpha 1)
- GMNN (geminin DNA replication inhibitor)
- HBB (hemoglobin subunit beta)
- HDAC2 (histone deacetylase 2)
- HTT (huntingtin)
- IDH1 (isocitrate dehydrogenase (NADP(+)) 1)
- IDH2 (isocitrate dehydrogenase (NADP(+)) 2)
- IL10 (interleukin 10)
- IL6 (interleukin 6)
- INS (insulin)
- MDM2 (MDM2 proto-oncogene)
- MDM4 (MDM4 regulator of p53)
- MITF (melanocyte inducing transcription factor)
- MSC (musculin)
- MYC (MYC proto-oncogene, bHLH transcription factor)
- NCOA1 (nuclear receptor coactivator 1)
- NCOA3 (nuclear receptor coactivator 3)
- NFE2L2 (NFE2 like bZIP transcription factor 2)
- NKX2-6 (NK2 homeobox 6)
- NPM1 (nucleophosmin 1)
- NR1H4 (nuclear receptor subfamily 1 group H member 4)
- NR3C1 (nuclear receptor subfamily 3 group C member 1)
- NR5A1 (nuclear receptor subfamily 5 group A member 1)
- NR5A2 (nuclear receptor subfamily 5 group A member 2)
- NSG1 (neuronal vesicle trafficking associated 1)
- PCNA (proliferating cell nuclear antigen)
- PITX2 (paired like homeodomain 2)
- POTEF (POTE ankyrin domain family member F)
- PR@
- PRNP (prion protein (Kanno blood group))
- PTPRC (protein tyrosine phosphatase receptor type C)
- PYCARD (PYD and CARD domain containing)
- SERPINA1 (serpin family A member 1)
- SLC22A3 (solute carrier family 22 member 3)
- SMAD3 (SMAD family member 3)
- SOX2 (SRY-box transcription factor 2)
- TACR2 (tachykinin receptor 2)
- TDP1 (tyrosyl-DNA phosphodiesterase 1)
- THPO (thrombopoietin)
- THY1 (Thy-1 cell surface antigen)
- TNF (tumor necrosis factor)
- TP53 (tumor protein p53)
- TSC1 (TSC complex subunit 1)
- YWHAG (tyrosine 3-monooxygenase/tryptophan 5-monooxygenase activation protein gamma)
